# nucleoside triphosphate diphosphatase activity

Organism: Arabidopsis thaliana
Source: Gene Ontology annotations
Aspect: molecular function
Evidence codes: IBA biological aspect of ancestor; IEA electronic annotation

Catalysis of the reaction: a nucleoside triphosphate + H2O = a nucleotide + H+ + diphosphate.

Genes annotated directly (1):
- AT2G25500 (Inosine triphosphate pyrophosphatase family protein): enables, IEA; IBA

Genes annotated directly: enables, IEA (7):
- AT3G25400 (dCTP pyrophosphatase-like protein)
- AT4G13720 (Inosine triphosphate pyrophosphatase family protein)
- AT4G29680 (Alkaline-phosphatase-like family protein)
- AT4G29690 (Alkaline-phosphatase-like family protein)
- AT4G29700 (Alkaline-phosphatase-like family protein)
- AT5G42770 (Maf-like protein)
- AT5G66550 (Maf-like protein)

Further genes annotated to more specific terms (2):
DUT1 NUDX1

Identifier: GO:0047429
Synonyms: nucleoside-triphosphate diphosphatase activity; nucleoside-triphosphate diphosphohydrolase activity; nucleoside-triphosphate pyrophosphatase activity
Parent terms: is a pyrophosphatase activity
Child terms with annotated genes: dUTP diphosphatase activity (1); 8-oxo-7,8-dihydroguanosine triphosphate pyrophosphatase activity (1); 8-oxo-7,8-dihydrodeoxyguanosine triphosphate pyrophosphatase activity (1); dITP diphosphatase activity (1); ITP diphosphatase activity (1); XTP diphosphatase activity (1); dCTP diphosphatase activity (1)
